Disease: autosomal dominant nocturnal frontal lobe epilepsy 4
Species: Homo sapiens
Database: Alliance of Genome Resources disease annotations
Description: An autosomal dominant nocturnal frontal lobe epilepsy that has material basis in heterozygous mutation in the CHRNA2 gene on chromosome 8p21.
Identifier: DOID:0060685
Synonyms: autosomal dominant nocturnal frontal lobe epilepsy type 4; benign familial infantile convulsions 6; benign familial infantile seizures 6; BFIC6; BFIS6; CHRNA2-RELATED DISORDER
Parent terms: is a benign familial infantile epilepsy; is a autosomal dominant nocturnal frontal lobe epilepsy; is a Somnambulism
Evidence codes: IAGP association of genotype and phenotype

Associated genes (1):
- CHRNA2 (cholinergic receptor nicotinic alpha 2 subunit): implicated, IAGP
